MPL (Homo sapiens): relations recorded in MSigDB transcription factor motif sets

MPL has its expression controlled by CBFA2T2; CBFA2T3; ELF2; ETS2; HIF1A; HNF4A; IRF7; NF1; PAX4; RUNX1; SP3.